Organism: Homo sapiens
Source: miEAA, miRPathDB GO Molecular function mature

microRNAs (4):
hsa-miR-1246, hsa-miR-182-5p, hsa-miR-31-5p, hsa-miR-34a-5p

microRNA set: NF-kappaB binding
